Organism: Mus musculus
Source: miEAA, GO Annotations indirect mature

microRNAs (3):
- mmu-let-7b-5p
- mmu-miR-15a-5p
- mmu-miR-9-5p

microRNA set: transcription factor TFIIIC complex (GO:0000127)
